GO term: flagellated sperm motility
Species: Homo sapiens
Database: Gene Ontology annotations
Description: The directed, self-propelled movement of a cilium (aka flagellum) that contributes to the movement of a flagellated sperm.
Identifier: GO:0030317
Synonyms: flagellated sperm movement; sperm flagellum movement; sperm flagellum movement involved in flagellated sperm motility; sperm flagellum movement involved in flagellated sperm movement
Parent terms: is a cilium-dependent cell motility; is a cilium movement involved in cell motility; is a sperm motility
Child terms with annotated genes: sperm flagellum assembly (51)
Aspect: biological process
Evidence codes: IBA biological aspect of ancestor; IDA direct assay; IEA electronic annotation; IGI genetic interaction; IMP mutant phenotype; ISS sequence or structural similarity; NAS non-traceable author statement; TAS traceable author statement

Genes annotated directly (96):
- CFAP251 (cilia and flagella associated protein 251): involved in, IMP PMID:30122540
- ODAD3 (outer dynein arm docking complex subunit 3): involved in, NAS PMID:35006274
- DRC2 (dynein regulatory complex subunit 2): involved in, NAS PMID:37258679
- DNAH1 (dynein axonemal heavy chain 1): acts upstream of or within, IMP PMID:24360805 | involved in, IMP PMID:27798045; IBA
- FBXL13 (F-box and leucine rich repeat protein 13): involved in, NAS PMID:37258679
- CFAP107 (cilia and flagella associated protein 107): involved in, IEA; ISS
- ROPN1 (rhophilin associated tail protein 1): involved in, ISS; IBA
- TNP1 (transition protein 1): involved in, IMP PMID:10781074
- DRC10 (dynein regulatory complex subunit 10): involved in, NAS PMID:37258679
- TTC21A (tetratricopeptide repeat domain 21A): involved in, IMP PMID:30929735; IBA
- CATSPER4 (cation channel sperm associated 4): involved in, NAS PMID:34225353; IEA; IBA
- TTLL3 (tubulin tyrosine ligase like 3): involved in, ISS; IBA
- SLC22A16 (solute carrier family 22 member 16): involved in, IMP PMID:12089149
- ROPN1L (rhophilin associated tail protein 1 like): involved in, NAS PMID:36417862; ISS; IBA
- PSMB2 (proteasome 20S subunit beta 2): involved in, NAS PMID:23706739; NAS PMID:27003159
- DRC1 (dynein regulatory complex subunit 1): involved in, NAS PMID:37258679
- CATSPERB (catsper channel auxiliary subunit beta): involved in, NAS PMID:34225353
- PSMB6 (proteasome 20S subunit beta 6): involved in, NAS PMID:23706739; NAS PMID:27003159
- DNHD1 (dynein heavy chain domain 1): involved in, IMP PMID:34932939
- CEP78 (centrosomal protein 78): involved in, IMP PMID:36206347; IMP PMID:36756949; IEA
- TSSK4 (testis specific serine kinase 4): acts upstream of, IGI with FB:FBgn0031784 PMID:40335644 | involved in, IEA
- DNAJB13 (DnaJ heat shock protein family (Hsp40) member B13): involved in, NAS PMID:36417862
- CCNYL1 (cyclin Y like 1): acts upstream of or within, ISS
- RSPH9 (radial spoke head component 9): involved in, NAS PMID:36417862
- RSPH1 (radial spoke head component 1): involved in, NAS PMID:36417862
- CFAP45 (cilia and flagella associated protein 45): involved in, IMP PMID:33139725; ISS; IEA
- DDX4 (DEAD-box helicase 4): involved in, IMP PMID:21034600
- PSMB7 (proteasome 20S subunit beta 7): involved in, NAS PMID:23706739; NAS PMID:27003159
- CATSPERQ (catsper channel auxiliary subunit theta): involved in, NAS PMID:34225353
- CFAP68 (cilia and flagella associated protein 68): involved in, IEA; ISS
- RSPH6A (radial spoke head 6 homolog A): involved in, NAS PMID:36417862
- PSMB1 (proteasome 20S subunit beta 1): involved in, NAS PMID:23706739; NAS PMID:27003159
- PSMA1 (proteasome 20S subunit alpha 1): involved in, NAS PMID:23706739; NAS PMID:27003159
- DYNLL2 (dynein light chain LC8-type 2): involved in, NAS PMID:36417862
- ODAD4 (outer dynein arm docking complex subunit 4): involved in, NAS PMID:35006274
- PSMA3 (proteasome 20S subunit alpha 3): involved in, NAS PMID:23706739; NAS PMID:27003159
- CATSPERD (catsper channel auxiliary subunit delta): involved in, NAS PMID:34225353; ISS; IBA
- PSME3 (proteasome activator subunit 3): involved in, NAS PMID:27003159
- ODAD1 (outer dynein arm docking complex subunit 1): involved in, NAS PMID:35006274
- PSMB3 (proteasome 20S subunit beta 3): involved in, NAS PMID:23706739; NAS PMID:27003159
- IQUB (IQ motif and ubiquitin domain containing): involved in, IMP PMID:36355624; NAS PMID:36417862; ISS; IBA; 1 more
- CATSPER3 (cation channel sperm associated 3): involved in, NAS PMID:34225353; IBA
- PSME4 (proteasome activator subunit 4): involved in, NAS PMID:27003159
- SORD (sorbitol dehydrogenase): involved in, NAS PMID:16278369; ISS; IEA
- CCDC40 (coiled-coil domain 40 molecular ruler complex subunit): acts upstream of or within, IMP PMID:23255504
- CATSPERH (catsper channel auxiliary subunit eta): involved in, NAS PMID:34225353
- CFAP206 (cilia and flagella associated protein 206): involved in, NAS PMID:36417862
- CCDC39 (coiled-coil domain 39 molecular ruler complex subunit): acts upstream of or within, IMP PMID:23255504
- AKAP4 (A-kinase anchoring protein 4): involved in, IMP PMID:38050179; IMP PMID:9822690; IEA
- PSMA8 (proteasome 20S subunit alpha 8): involved in, NAS PMID:23706739
- DRC3 (dynein regulatory complex subunit 3): involved in, NAS PMID:37258679
- ATP1A4 (ATPase Na+/K+ transporting subunit alpha 4): involved in, IDA PMID:12112599; IMP (occurs in sperm) PMID:16861705
- DRC8 (dynein regulatory complex subunit 8): involved in, NAS PMID:37258679
- PSMB5 (proteasome 20S subunit beta 5): involved in, NAS PMID:23706739; NAS PMID:27003159
- CLXN (calaxin): involved in, NAS PMID:35006274
- CATSPERZ (catsper channel auxiliary subunit zeta): involved in, NAS PMID:34225353; IEA; ISS; IBA
- TTLL8 (tubulin tyrosine ligase like 8): involved in, ISS; IBA
- PSMB4 (proteasome 20S subunit beta 4): involved in, NAS PMID:23706739; NAS PMID:27003159
- CATSPER1 (cation channel sperm associated 1): involved in, NAS PMID:34225353; IEA; IBA
- LRRC23 (leucine rich repeat containing 23): involved in, IMP PMID:37804054; IBA; IEA
- PSMA6 (proteasome 20S subunit alpha 6): involved in, NAS PMID:23706739; NAS PMID:27003159
- ROPN1B (rhophilin associated tail protein 1B): involved in, TAS PMID:11278869; ISS; IBA
- CATSPER2 (cation channel sperm associated 2): involved in, NAS PMID:34225353; IEA; IBA
- DNAH11 (dynein axonemal heavy chain 11): acts upstream of or within, IMP PMID:18492703
- CYB5D1 (cytochrome b5 domain containing 1): involved in, NAS PMID:36417862
- DRC9 (dynein regulatory complex subunit 9): involved in, NAS PMID:37258679
- CFAP58 (cilia and flagella associated protein 58): involved in, IMP (occurs in sperm) PMID:32791035
- CFAP61 (cilia and flagella associated protein 61): acts upstream of or within, IMP PMID:34792097
- DRC11 (dynein regulatory complex subunit 11): involved in, NAS PMID:37258679
- NME5 (NME/NM23 family member 5): involved in, NAS PMID:36417862
- RSPH14 (radial spoke head 14 homolog): involved in, NAS PMID:36417862
- PSMA2 (proteasome 20S subunit alpha 2): involved in, NAS PMID:23706739; NAS PMID:27003159
- DNAAF6 (dynein axonemal assembly factor 6): involved in, IMP PMID:28041644; ISS; IBA
- ZMYND12 (zinc finger MYND-type containing 12): involved in, IMP PMID:37934199; ISS; IEA
- PSMA5 (proteasome 20S subunit alpha 5): involved in, NAS PMID:23706739; NAS PMID:27003159
- FSIP2 (fibrous sheath interacting protein 2): acts upstream of or within positive effect, IMP PMID:30745215
- DNAI1 (dynein axonemal intermediate chain 1): acts upstream of or within, IMP PMID:11231901; IMP PMID:18492703
- PSMA7 (proteasome 20S subunit alpha 7): involved in, NAS PMID:27003159
- LDHC (lactate dehydrogenase C): acts upstream of or within, ISS
- CFAP52 (cilia and flagella associated protein 52): involved in, IMP PMID:33139725; ISS; IEA
- CFAP69 (cilia and flagella associated protein 69): acts upstream of or within, IMP PMID:30415212
- DYDC1 (DPY30 domain containing 1): involved in, NAS PMID:36417862
- ING2 (inhibitor of growth family member 2): involved in, IEA; ISS PMID:21124965
- PSMA4 (proteasome 20S subunit alpha 4): involved in, NAS PMID:23706739; NAS PMID:27003159
- DNAH5 (dynein axonemal heavy chain 5): acts upstream of or within, IMP PMID:15750039; IMP PMID:18492703
- CATSPERG (catsper channel auxiliary subunit gamma): involved in, NAS PMID:34225353
- ODAD2 (outer dynein arm docking complex subunit 2): involved in, NAS PMID:35006274
- CATSPERE (catsper channel auxiliary subunit epsilon): involved in, NAS PMID:34225353; IBA
- QRICH2 (glutamine rich 2): involved in, IMP PMID:30683861; IBA
- SPMIP10 (sperm microtubule inner protein 10): involved in, IBA; IEA
- EFCAB9 (EF-hand calcium binding domain 9): involved in, NAS PMID:34225353; ISS; IBA; IEA
- RSPH3 (radial spoke head 3): involved in, NAS PMID:36417862
- DNAAF11 (dynein axonemal assembly factor 11): acts upstream of or within, ISS | involved in, IMP PMID:23122589; IEA
- DRC4 (dynein regulatory complex subunit 4): involved in, NAS PMID:37258679; ISS; IBA; IEA
- DRC5 (dynein regulatory complex subunit 5): involved in, NAS PMID:37258679; ISS; IEA
- DRC7 (dynein regulatory complex subunit 7): involved in, NAS PMID:37258679; ISS; IBA; IEA

Genes annotated directly: involved in, IEA (12):
SPMIP8 TUBA1A TUBB4B CFAP43 SPMIP9 SPACA9 TUBA3D SPMIP11 CFAP44 PACRG SPMIP6 CIMAP1A

Genes annotated directly: involved in, IBA (7):
LZTFL1, DNAAF5, NME8, PRM3, TXNDC2, SPEM3, SPEM1

Genes annotated directly: involved in, ISS; IEA (42):
ADCY3, AKAP3, ARMC12, ATP2B4, BBOF1, CFAP141, CFAP161, CFAP20, CFAP210, CFAP276, CFAP65, CFAP77, CFAP90, CFAP95, CIMIP2A, CIMIP2C, DUSP21, EFCAB6, EFHC2, ENKUR, FAM170A, GK2, HOATZ, MNS1, NME7,
PFN4, PIERCE1, PIERCE2, PRSS55, RIBC1, RIBC2, SEPTIN12, SLC9B2, TBC1D21, TEKT1, TEKT2, TEKT3, TEKT5, TEKTIP1, TEKTL1, TEX101, TSSK6

Genes annotated directly: involved in, ISS (18):
ARMC3, CATSPERT, CFAP126, CFAP144, CFAP53, EFHC1, GAPDHS, GARIN2, INTS13, MYCBPAP, NSUN7, SAXO4, SEPTIN4, SLC9B1, SMCP, TEKT4, TLE6, TMEM217

Genes annotated directly: involved in, ISS; IBA; IEA (4):
SPAG8 EFHB TMEM232 CABS1

Complexes and other annotated entities (8):
- Radial spoke complex, flagellar variant: involved in, NAS PMID:36417862
- PA28-gamma single-capped 20S proteasome complex: involved in, NAS PMID:27003159
- Outer dynein arm-docking complex: involved in, NAS PMID:35006274
- CatSpermasome complex: involved in, NAS PMID:34225353
- PA28-gamma double-capped 20S proteasome complex: involved in, NAS PMID:27003159
- Nexin-dynein regulatory complex: involved in, NAS PMID:37258679
- 20S spermatoproteasome complex: involved in, NAS PMID:23706739
- PA200-20S-PA200 double-capped proteasome complex: involved in, NAS PMID:27003159

Further genes annotated to more specific terms (27):
- CEP131 (centrosomal protein 131)
- CCDC181 (coiled-coil domain containing 181)
- CFAP54 (cilia and flagella associated protein 54)
- TTC12 (tetratricopeptide repeat domain 12)
- TPGS1 (tubulin polyglutamylase complex subunit 1)
- DNAH7 (dynein axonemal heavy chain 7)
- DNAH12 (dynein axonemal heavy chain 12)
- DNAH3 (dynein axonemal heavy chain 3)
- TTLL1 (TTL family tubulin polyglutamylase complex subunit L1)
- DZIP1 (DAZ interacting zinc finger protein 1)
- IFT81 (intraflagellar transport 81)
- CCDC146 (coiled-coil domain containing 146)
- CCDC38 (coiled-coil domain containing 38)
- KLC3 (kinesin light chain 3)
- CFAP157 (cilia and flagella associated protein 157)
- CEP128 (centrosomal protein 128)
- DNALI1 (dynein axonemal light intermediate chain 1)
- LRRC46 (leucine rich repeat containing 46)
- MEIG1 (meiosis/spermiogenesis associated 1)
- YIF1B (Yip1 interacting factor homolog B, membrane trafficking protein)
- SPEF2 (sperm flagellar and cilia associated 2)
- BBS2 (Bardet-Biedl syndrome 2)
- ARMC2 (armadillo repeat containing 2)
- CFAP97D1 (CFAP97 domain containing 1)
- TTLL5 (tubulin tyrosine ligase like 5)
- VDAC3 (voltage dependent anion channel 3)
- CFAP47 (cilia and flagella associated protein 47)
